Organism: Homo sapiens
Source: DisGeNET, all sources
Class: Disease or Syndrome

Score 0.1 to 0.3 (24):
ADAR AGXT CALR COL1A1 COL5A1 COL5A2 FUCA1 MECP2 MVK MYH7 PAX3 RPS6KA3 TCF4 THPO ELP1 SH2B3 RNASEH2A SEPTIN9 TREX1 ETHE1 SAMHD1 IFIH1 RNASEH2B RNASEH2C

Score below 0.1, mostly text-mined (1):
MTHFR

Disease: Acrocyanosis
UMLS: C0221347
